Gene set: semicircular canal development
Species: Danio rerio
Database: FishEnrichr library Phenotype GeneRIF
Set type: genes linked to the term through PubMed papers that mention both

Genes (17):
- adgrg6 (adhesion G protein-coupled receptor G6)
- arf1 (ARF GTPase 1)
- arnt2 (aryl hydrocarbon receptor nuclear translocator 2)
- fgf4 (fibroblast growth factor 4)
- grhl2b (grainyhead like transcription factor 2b)
- hdac1 (histone deacetylase 1)
- hint2 (histidine triad nucleotide binding protein 2)
- ildr1b (immunoglobulin like domain containing receptor 1b)
- itpr3 (inositol 1,4,5-trisphosphate receptor, type 3)
- mif (macrophage migration inhibitory factor)
- ncs1a (neuronal calcium sensor 1a)
- pi4kb (phosphatidylinositol 4-kinase, catalytic, beta)
- slc25a25a (solute carrier family 25 member 25a)
- slc26a2 (solute carrier family 26 member 2)
- trpc5a (transient receptor potential cation channel, subfamily C, member 5a)
- vamp2 (vesicle-associated membrane protein 2)
- vdrb (vitamin D receptor b)
